ZNF592 (zinc finger protein 592)
Homo sapiens, ChEA3 tissue library, all tissues

Content: genes co-expressed with the factor in samples of this tissue

Co-expressed genes (300):
SRRM2, GRK2, SRCAP, PBX2, EHBP1L1, KDM2A, DNM2, UPF1, NBEAL2, KLF13, FBRS, TRAPPC10, SF1, ARAP1, MYO9B, ACIN1, CIC, LENG8, KDM5C, ATXN2L, PPP6R1, SUN2, DENND4B, WDTC1, PACS1,
HNRNPUL1, ELF4, ZNF865, CREBBP, ANAPC2, PRRC2A, FMNL1, PRR12, REXO1, ARHGEF2, BAZ2A, SEPTIN9, MARK2, ARHGEF1, DCAF15, NADK, RAPGEF1, STAT6, FAM53B, CSNK1G2, GRK6, RXRA, NOP9, SEC16A, MEF2D,
LRCH4, SBF1, BRD2, PCNX3, GAK, KMT2B, CSK, XPO6, SP1, PPP1R9B, ABCA7, TGFB1, TYK2, SUPT6H, ARHGAP45, CYTH1, CNOT3, MLLT6, TLN1, STK40, ATXN7L3, CPSF7, SBNO2, POM121, CLASRP,
PRMT2IP, WDR81, MAPKAPK2, PHRF1, RARA, AKNA, TRRAP, MINK1, INTS1, CRTC2, MAP3K3, TRAPPC14, ZNF710, CTDSP1, GMIP, PLCB2, AP5B1, ATG2A, SETD1B, NCOR2, SH3BP1, SMCR8, INPPL1, XAB2, EP300,
SMAP2, RAB35, HCFC1, USP19, ISY1-RAB43, UBTF, GNAI2, USF2, VASP, U2AF2, RNF44, KHNYN, TMEM259, STAT5B, NLRC5, MCL1, ATP2A3, IGF2R, MAML1, ARHGAP30, GATAD2A, HTT, IL17RA, ZDHHC18, TAOK2,
ZMIZ2, TRIM25, BCL9L, UBR4, EML3, DHX34, CABIN1, TATDN2, PRPF8, NUP210, KDM6B, SCAF1, SKI, PREX1, AKT1, CTDSP2, ARHGEF18, ARHGAP4, DDX17, ERF, SMG5, OGFR, ARRB2, TEP1, TTC7A,
TMEM127, NUMA1, BAG6, MBD6, FOXO4, HIRA, LRP10, ELL, SH3BP5L, LDB1, MED25, RP11-206L10.2, PPP1R12C, PRKACA, SETD1A, DGKZ, WAS, SSH2, RIN3, EFHD2, MYH9, ARHGAP27, UBN1, MYO1F, PXN,
MCM3AP, DIDO1, DIAPH1, SNRNP70, ADGRE5, KMT2D, GNB2, HDAC7, ULK1, SYMPK, RNF166, IQSEC1, STRN4, MED15, ZSWIM8, ARHGEF11, GLYR1, PRKCD, AXIN1, CHD3, TRANK1, ZNF316, KDM3B, RP11-958N24.1, WNK1,
POLR2A, BLTP2, PKD1P1, VSIR, SLC6A6, ADAR, CMTR1, TBC1D2B, ABTB1, PIK3CD, KLF16, R3HDM4, CCDC88C, PIEZO1, SF3A1, TCIRG1, MGRN1, TCF20, TMEM63A, TNRC18, PHF12, ATXN1L, ALOX5, PACSIN2, TGOLN2,
SART1, ENGASE, HUWE1, TNK2, MYO18A, RELT, ANXA11, THEMIS2, DOCK2, PLEKHM2, SLC9A8, ZDHHC5, GCN1, PRRC2B, ZNF646, APH1A, CHST15, ADCY7, NDOR1, RASA3, ANKRD52, PNPLA6, PATL1, ZNF777, MKNK2,
RASGRP2, CCAR2, PKN1, SPI1, FURIN, CHERP, PHF2, FAM193B, RAVER1, PICALM, FAM120A, MAN2C1, FBRSL1, CAPN15, MARF1, NFAM1, PTPN23, CARM1, FLII, CSF2RB, NEURL4, WIPF1, CLCN7, BRD1, TMC6,
FGR, PPP1R18, SZRD1, PTK2B, MOGS, UNC13D, TFE3, HNRNPL, ADAM8, KHSRP, NOP53, DENND3, WASH5P, CNNM3, MED12, CCDC88B, APOBR, EEF2, LILRB3, DHX38, RPTOR, STXBP2, MPEG1, POM121C, MED13L
